GO0006968 cellular defense response
Homo sapiens, miEAA, miRWalk GO mature

microRNAs (49):
hsa-miR-9-3p hsa-miR-335-5p hsa-miR-1260b hsa-miR-375-3p hsa-miR-148a-3p hsa-miR-100-5p hsa-miR-425-5p hsa-miR-181a-5p hsa-miR-34a-5p hsa-miR-373-3p hsa-miR-320a-3p hsa-miR-124-3p hsa-miR-142-3p hsa-miR-192-5p hsa-miR-93-5p hsa-miR-128-3p hsa-miR-186-5p hsa-miR-26b-3p hsa-miR-30e-5p hsa-miR-596 hsa-miR-152-3p hsa-miR-203a-3p hsa-miR-96-5p hsa-miR-7-5p hsa-miR-744-3p
hsa-miR-33a-5p hsa-let-7e-5p hsa-miR-30a-5p hsa-miR-340-5p hsa-miR-215-5p hsa-miR-22-3p hsa-miR-146a-5p hsa-miR-26b-5p hsa-miR-155-5p hsa-miR-183-5p hsa-miR-671-5p hsa-miR-25-3p hsa-miR-27b-3p hsa-miR-328-3p hsa-miR-769-5p hsa-let-7b-5p hsa-miR-324-5p hsa-miR-20a-5p hsa-miR-222-3p hsa-miR-1-3p hsa-miR-877-3p hsa-miR-148b-3p hsa-miR-296-3p hsa-miR-132-3p
